Recycling lz/dz, Spleen
Mus musculus, singleCellBase

Papers: Mutant EZH2 Induces a Pre-malignant Lymphoma Niche by Reprogramming the Immune Response
Tissue: Spleen

Markers, PMID 32396861 (1):
Myc
